# (R)-carnitine transmembrane transporter activity

Organism: Mus musculus
Source: Gene Ontology annotations
Aspect: molecular function
Evidence codes: IBA biological aspect of ancestor; IDA direct assay; IEA electronic annotation; IMP mutant phenotype; ISO sequence orthology

Enables the transfer of (R)-carnitine from one side of a membrane to the other.

Genes annotated directly (4):
- Slc22a1 (solute carrier family 22 (organic cation transporter), member 1): enables, IDA PMID:28942964; IDA PMID:34040533
- Slc22a21 (solute carrier family 22 (organic cation transporter), member 21): enables, ISO
- Slc22a5 (solute carrier family 22 (organic cation transporter), member 5): enables, IMP (has input O-acetyl-L-carnitine; has target start location blood plasma; has target end location interstitial fluid; has target end location brain; has target start location blood plasma) PMID:14595704; IDA (occurs in apical plasma membrane; occurs in colon epithelial cell) PMID:20722056; ISO; IEA
- Slc6a14 (solute carrier family 6 (neurotransmitter transporter), member 14): enables, IDA PMID:11306651; IBA; ISO

Identifier: GO:1901235
Parent terms: is a carnitine transmembrane transporter activity
